# Malignant Mixed Mesodermal (Mullerian) Tumor

Organism: Homo sapiens
Source: Enrichr library DisGeNET
Set type: genes associated with a disease
Resource: https://www.disgenet.org

Genes (12):
- CDH6 (cadherin 6)
- CTCFL (CCCTC-binding factor like)
- EGFR (epidermal growth factor receptor)
- ELAPOR1 (endosome-lysosome associated apoptosis and autophagy regulator 1)
- ERBB2 (erb-b2 receptor tyrosine kinase 2)
- MSLN (mesothelin)
- MUC16 (mucin 16, cell surface associated)
- MYC (MYC proto-oncogene, bHLH transcription factor)
- MYCN (MYCN proto-oncogene, bHLH transcription factor)
- NBR1 (NBR1 autophagy cargo receptor)
- S100A4 (S100 calcium binding protein A4)
- TP53 (tumor protein p53)
